Organism: Homo sapiens
Source: Enrichr library Rummagene kinases
Set type: gene sets mined from supplementary tables of open-access papers
Resource: https://rummagene.com/

Genes (133):
- MBD4 (methyl-CpG binding domain 4, DNA glycosylase)
- TP53BP1 (tumor protein p53 binding protein 1)
- APEX1 (apurinic/apyrimidinic endodeoxyribonuclease 1)
- POLR2F (RNA polymerase II, I and III subunit F)
- RAD54B (RAD54 homolog B)
- TDG (thymine DNA glycosylase)
- BRCA1 (BRCA1 DNA repair associated)
- FANCL (FA complementation group L)
- XRCC5 (X-ray repair cross complementing 5)
- EME1 (essential meiotic structure-specific endonuclease 1)
- DNTT (DNA nucleotidylexotransferase)
- FANCE (FA complementation group E)
- HNRNPA1 (heterogeneous nuclear ribonucleoprotein A1)
- FANCB (FA complementation group B)
- POLR2C (RNA polymerase II subunit C)
- POLE2 (DNA polymerase epsilon 2, accessory subunit)
- BLM (BLM RecQ like helicase)
- POLR2E (RNA polymerase II, I and III subunit E)
- ZBTB32 (zinc finger and BTB domain containing 32)
- TERF2IP (TERF2 interacting protein)
- LIG4 (DNA ligase 4)
- ERCC5 (ERCC excision repair 5, endonuclease)
- ERCC8 (ERCC excision repair 8, CSA ubiquitin ligase complex subunit)
- RFC3 (replication factor C subunit 3)
- H2AX (H2A.X variant histone)
- ERCC1 (ERCC excision repair 1, endonuclease non-catalytic subunit)
- HMGB2 (high mobility group box 2)
- POLD1 (DNA polymerase delta 1, catalytic subunit)
- POLR2D (RNA polymerase II subunit D)
- MSH3 (mutS homolog 3)
- MSH6 (mutS homolog 6)
- POLR2H (RNA polymerase II, I and III subunit H)
- RAD51D (RAD51 paralog D)
- MUS81 (MUS81 structure-specific endonuclease subunit)
- RPA2 (replication protein A2)
- FANCF (FA complementation group F)
- CCNO (cyclin O)
- RBMS1 (RNA binding motif single stranded interacting protein 1)
- TREX1 (three prime repair exonuclease 1)
- POLD3 (DNA polymerase delta 3, accessory subunit)
- POLD2 (DNA polymerase delta 2, accessory subunit)
- PRKDC (protein kinase, DNA-activated, catalytic subunit)
- PURA (purine rich element binding protein A)
- LIG1 (DNA ligase 1)
- RPS27A (ribosomal protein S27a)
- POLR2B (RNA polymerase II subunit B)
- XRCC2 (X-ray repair cross complementing 2)
- BRCA2 (BRCA2 DNA repair associated)
- GTF2H3 (general transcription factor IIH subunit 3)
- RAD51C (RAD51 paralog C)
- OGG1 (8-oxoguanine DNA glycosylase)
- FUBP1 (far upstream element binding protein 1)
- MDC1 (mediator of DNA damage checkpoint 1)
- LIG3 (DNA ligase 3)
- XRCC6 (X-ray repair cross complementing 6)
- PALB2 (partner and localizer of BRCA2)
- PCNA (proliferating cell nuclear antigen)
- POLL (DNA polymerase lambda)
- RFC1 (replication factor C subunit 1)
- DDB1 (damage specific DNA binding protein 1)
- RAD23A (RAD23 nucleotide excision repair protein A)
- IGHMBP2 (immunoglobulin mu DNA binding protein 2)
- MSH2 (mutS homolog 2)
- XAB2 (XPA binding protein 2)
- YBX1 (Y-box binding protein 1)
- USP1 (ubiquitin specific peptidase 1)
- GTF2H4 (general transcription factor IIH subunit 4)
- SSBP1 (single stranded DNA binding protein 1)
- NHEJ1 (non-homologous end joining factor 1)
- DDB2 (damage specific DNA binding protein 2)
- FAAP100 (FA core complex associated protein 100)
- RFC2 (replication factor C subunit 2)
- ERCC4 (ERCC excision repair 4, endonuclease catalytic subunit)
- FANCG (FA complementation group G)
- RAD51 (RAD51 recombinase)
- POLR2A (RNA polymerase II subunit A)
- MLH1 (mutL homolog 1)
- FANCA (FA complementation group A)
- HNRNPA1L2 (heterogeneous nuclear ribonucleoprotein A1 like 2)
- FAAP24 (FA core complex associated protein 24)
- HNRNPA1L3 (heterogeneous nuclear ribonucleoprotein A1 like 3)
- ATR (ATR checkpoint kinase)
- MUTYH (mutY DNA glycosylase)
- TP53 (tumor protein p53)
- FANCD2 (FA complementation group D2)
- XRCC3 (X-ray repair cross complementing 3)
- RFC4 (replication factor C subunit 4)
- POLE (DNA polymerase epsilon, catalytic subunit)
- ERCC6 (ERCC excision repair 6, chromatin remodeling factor)
- BRIP1 (BRCA1 interacting DNA helicase 1)
- EXO1 (exonuclease 1)
- XRCC4 (X-ray repair cross complementing 4)
- NBN (nibrin)
- TOP3A (DNA topoisomerase III alpha)
- RAD23B (RAD23 nucleotide excision repair protein B)
- FANCM (FA complementation group M)
- RAD51B (RAD51 paralog B)
- MLH3 (mutL homolog 3)
- FANCC (FA complementation group C)
- XPA (XPA, DNA damage recognition and repair factor)
- XPC (XPC complex subunit, DNA damage recognition and repair factor)
- TERF2 (telomeric repeat binding factor 2)
- MPG (N-methylpurine DNA glycosylase)
- TDP1 (tyrosyl-DNA phosphodiesterase 1)
- PURB (purine rich element binding protein B)
- POT1 (protection of telomeres 1)
- DCLRE1C (DNA cross-link repair 1C)
- HNRNPA2B1 (heterogeneous nuclear ribonucleoprotein A2/B1)
- TOP3B (DNA topoisomerase III beta)
- POLR2I (RNA polymerase II subunit I)
- RAD52 (RAD52 DNA repair protein)
- RAD50 (RAD50 double strand break repair protein)
- POLM (DNA polymerase mu)
- XRCC1 (X-ray repair cross complementing 1)
- CCNH (cyclin H)
- FEN1 (flap structure-specific endonuclease 1)
- ERCC3 (ERCC excision repair 3, TFIIH core complex helicase subunit)
- UBA52 (ubiquitin A-52 residue ribosomal protein fusion product 1)
- CDK7 (cyclin dependent kinase 7)
- GTF2H1 (general transcription factor IIH subunit 1)
- MRE11 (MRE11 double strand break repair nuclease)
- RFC5 (replication factor C subunit 5)
- WBP11 (WW domain binding protein 11)
- RPA3 (replication protein A3)
- UBE2T (ubiquitin conjugating enzyme E2 T)
- PCBP1 (poly(rC) binding protein 1)
- PMS2 (PMS1 homolog 2, mismatch repair system component)
- ATM (ATM serine/threonine kinase)
- MNAT1 (MNAT1 component of CDK activating kinase)
- RAD54L (RAD54 like)
- RAD51AP1 (RAD51 associated protein 1)
- NTHL1 (nth like DNA glycosylase 1)
- ERCC2 (ERCC excision repair 2, TFIIH core complex helicase subunit)

Set: PMC8253049-DataSheet 1.xlsx-Sheet6-Table S6 Mutation Data In The DDR Pathway Of TCGA BLCA DDR1
Study: PMC8253049
